Gene set: AKT1
Species: Homo sapiens
Database: Harmonizome dataset Pathway Commons Protein-Protein Interactions
Description: v-akt murine thymoma viral oncogene homolog 1. The serine-threonine protein kinase encoded by the AKT1 gene is catalytically inactive in serum-starved primary and immortalized fibroblasts. AKT1 and the related AKT2 are activated by platelet-derived growth factor. The activation is rapid and specific, and it is abrogated by mutations in the pleckstrin homology domain of AKT1. It was shown that the activation occurs through phosphatidylinositol 3-kinase. In the developing nervous system AKT is a critical mediator of growth factor-induced neuronal survival. Survival factors can suppress apoptosis in a transcription-independent manner by activating the serine/threonine kinase AKT1, which then phosphorylates and inactivates components of the apoptotic machinery. Mutations in this gene have been associated with the Proteus syndrome. Multiple alternatively spliced transcript variants have been found for this gene. [provided by RefSeq, Jul 2011] (NCBI Entrez Gene Database, 207)
Link: http://www.ncbi.nlm.nih.gov/gene/207
Set type: interacting protein
Association: protein-protein associations from low-throughput or high-throughput protein-protein interaction data
Measurement: association by data aggregation

Genes (833):
ACADVL, ACAP1, ACBD5, ACIN1, ACO1, ACP1, ACSL3, ACSL5, ACTA1, ACTB, ACTN4, ADAP1, ADD1, ADD3, ADRB2, AGAP2, AGPS, AGR2, AHNAK, AHSG, AIP, AKT1S1, AKT2, AKTIP, ALDH1B1,
ALDOA, ALYREF, ANXA1, ANXA2, AP1B1, AP2A2, AP2B1, AP3S1, APLP2, APOH, APP, APPL1, AR, ARCN1, ARF3, ARF4, ARF5, ARF6, ARFIP2, ARHGAP1, ARHGAP22, ARHGAP29, ARHGAP32, ARHGAP8, ARHGEF10L,
ARHGEF2, ARHGEF6, ARHGEF7, ARL1, ARNT, ARRB1, ARRB2, ASXL1, ATP1A1, ATP1B3, ATP6V0A2, ATXN1, AURKA, AXL, B2M, B3GAT3, BAD, BCL10, BCL2, BCL2A1, BCL2L1, BCL2L11, BCL2L2-PABPN1, BCR, BIRC5,
BLK, BPGM, BPNT1, BRAF, BRCA1, BTC, BZW1, BZW2, CALM1, CAMK2A, CAMK2G, CAMKK1, CAND1, CAPZA1, CAPZB, CARHSP1, CASP3, CASP9, CBLB, CBY1, CCDC88A, CCNA2, CCT2, CD19, CD247,
CD28, CD3G, CD40, CD40LG, CD44, CD63, CD80, CD81, CD86, CD9, CDC37, CDC42, CDCA7, CDCP1, CDH1, CDK1, CDK2, CDKN1A, CDKN1B, CDKN1C, CELF1, CEP43, CFL1, CFLAR, CHEK1,
CHMP2A, CHMP4B, CHN2, CHUK, CKB, CLIC1, CLK2, CLTA, CLTC, CNN2, CNOT9, CNTRL, COBLL1, COMMD1, COPA, COPB1, COPB2, COPS6, CPSF6, CPT1A, CREB1, CREBBP, CSE1L, CSF2, CSF2RA,
CSF2RB, CSK, CSNK2A1, CST4, CSTA, CTBP1, CTNNA1, CTNNB1, CTNND1, CUL3, CUX1, CYFIP1, CYLD, CYTH1, CYTH2, CYTH3, DAB1, DAB2IP, DCTN1, DDX5, DEPTOR, DHFR, DIAPH1, DLC1, DNAJB1,
DNM2, DNMT1, DOCK1, DRG1, DSTN, DTYMK, DUSP23, DVL1, DVL2, DVL3, DYNC1H1, DYNC1I2, DYNC1LI2, ECPAS, EDC3, EDN1, EDNRA, EEF1G, EFNA1, EGF, EGFR, EHD1, EHD4, EIF3M, EIF4A1,
EIF4EBP1, ELMO1, ENO1, ENO2, EP300, EPB41L1, EPB41L2, EPCAM, EPHA2, ERAP1, ERBB2, ERBB3, ERBB4, EREG, ESR1, ESR2, ESYT1, ETHE1, EZH2, EZR, FAM110C, FANCA, FANCI, FAR2, FASN,
FCGR1A, FCGR2A, FCGR3A, FCHO2, FDFT1, FGF1, FGF10, FGF16, FGF17, FGF18, FGF19, FGF2, FGF20, FGF22, FGF23, FGF3, FGF4, FGF5, FGF6, FGF7, FGF8, FGF9, FGFR1, FGFR1OP2, FGFR2,
FGFR3, FGFR4, FGR, FKBP5, FLNA, FLNB, FLNC, FNTA, FOXA2, FOXG1, FOXO1, FOXO3, FOXO4, FRS2, FYN, G3BP1, G6PD, GAB1, GAB2, GAB3, GAPDH, GATA1, GATA2, GCN1, GDA,
GET3, GNAI1, GNAI2, GNAI3, GNAO1, GNAZ, GNB1, GNB2, GNB3, GNB4, GNB5, GNG10, GNG11, GNG12, GNG13, GNG2, GNG3, GNG4, GNG5, GNG7, GNG8, GNGT1, GNGT2, GNPAT, GPA33,
GRAP, GRAP2, GRB10, GRB14, GRB2, GSK3A, GSK3B, GUCY1A1, GUCY1A2, GUCY1B1, GUCY1B2, H2BC21, H2BC3, HADHA, HADHB, HBB, HBEGF, HCK, HDAC3, HIF1A, HJURP, HK1, HLA-A, HLA-B, HLA-E,
HLA-H, HMOX1, HNF4A, HNRNPA1, HRAS, HSD17B4, HSDL2, HSP90AA1, HSP90AB1, HSPA4, HSPA5, HSPA8, HSPA9, HSPB1, HTRA2, HTT, IBTK, IGF2BP2, IGHG1, IGHG2, IGHG3, IGHG4, IGKC, IGKV1-5, IGKV4-1,
IGLC1, IGLC2, IGLC3, IGLC6, IGSF8, IKBKB, IKBKG, IL2, IL2RA, IL2RB, IL2RG, IL3, IL3RA, IL5, IL5RA, ILF3, ILK, IMPDH2, INS, INSR, IQGAP1, IRAK1, IRS1, IRS2, ITGA2,
ITGA2B, ITGA3, ITGA6, ITGAV, ITGB1, ITGB3, ITGB4, ITGB5, ITPR1, IWS1, JAK1, JAK2, JAK3, KAT2B, KDR, KHSRP, KIF5B, KIT, KITLG, KL, KLB, KLRC2, KLRD1, KLRK1, KPNB1,
KRAS, KRT10, KTN1, LAMP1, LAT, LAT2, LBR, LCK, LCP2, LDHA, LGALS3, LGALS4, LIMS1, LLGL2, LNPEP, LPCAT2, LRPPRC, LRRC59, LRRFIP1, LRRK2, LTB4R2, LYN, MAP2K4, MAP3K1, MAP3K11,
MAP3K14, MAP3K5, MAP3K8, MAPK1, MAPK14, MAPK8, MAPK8IP1, MAPKAP1, MAPKAPK2, MAPRE1, MAPT, MARCKSL1, MARK2, MBP, MCAM, MCL1, MDH1, MDM2, MDM4, METTL1, MIF, MLST8, MOGS, MS4A2, MSN,
MST1, MST1R, MTCP1, MTOR, MUC13, MUL1, MX1, MXD1, MYH14, MYH9, MYL12A, MYL6, MYL6B, MYO18A, MYO1A, MYO1E, NAA15, NACA, NCF1, NCOA2, NCOA4, NCOR1, NCOR2, NDRG2, NEDD4,
NF1, NF2, NFE2L2, NFKB1, NHERF1, NHERF2, NIBAN1, NIPSNAP1, NIPSNAP2, NOS3, NOTCH1, NPM1, NR3C1, NR4A1, NRAS, NRG1, NRG2, NRG3, NRG4, NRIP1, NSDHL, NSF, NTPCR, NUAK1, NUDT4,
PA2G4, PACS2, PAK1, PAK6, PALLD, PARVA, PDCD10, PDCD4, PDE3B, PDGFA, PDGFB, PDGFRA, PDGFRB, PDK1, PDK2, PDPK1, PDS5A, PDZD8, PDZK1, PEA15, PEBP1, PEBP4, PELP1, PFKFB1, PFKFB2,
PFKFB3, PFKL, PFKP, PGAM1, PHACTR4, PHB1, PHB2, PHF20, PHGDH, PHLDB1, PHLPP1, PHLPP2, PI4K2B, PIAS1, PIAS2, PIGS, PIK3AP1, PIK3C2A, PIK3C2B, PIK3C3, PIK3CA, PIK3CB, PIK3CD, PIK3CG, PIK3R1,
PIK3R2, PIK3R3, PIK3R5, PIK3R6, PIKFYVE, PINK1, PIP, PIP4K2A, PIP4K2B, PIP5K1A, PIP5K1B, PIP5K1C, PITPNB, PKM, PKN1, PKN2, PLCB3, PLCG1, PLCG2, PLEC, PLEK2, PLLP, PLS1, PLXNA1, PLXNB1,
POTEE, PPA1, PPARGC1B, PPIA, PPL, PPM1A, PPP1CA, PPP1CB, PPP1CC, PPP2CA, PPP2CB, PPP2R1A, PPP2R1B, PPP2R5A, PPP2R5B, PPP2R5C, PPP2R5D, PPP2R5E, PPP3CA, PREX1, PRG2, PRKCA, PRKCB, PRKCQ, PRKCZ,
PRKD1, PRKDC, PRR5, PSMB4, PTEN, PTGES2, PTK6, PTPA, PTPN1, PTPN11, PTPN6, PTPN9, PTTG1IP, QDPR, RAB11A, RAB12, RAB14, RAB15, RAB1A, RAB3D, RAB5C, RAB6A, RAB7A, RABL6, RAC1,
RAC2, RAF1, RALA, RALB, RALGDS, RAN, RANBP1, RANBP3, RARA, RARB, RARG, RASA1, RASA2, RASA4, RASA4B, RASAL2, RB1, RBP1, RDX, RELN, REPS1, RET, RGCC, RHEB, RHEBL1,
RHOA, RHOB, RHOC, RICTOR, RNF11, RNF115, RPL23, RPN1, RPN2, RPS27A, RPS3, RPS6KB1, RPS6KB2, RPTOR, RRAS, RSU1, RUNX2, RXRA, RXRB, RXRG, S1PR1, S1PR3, SAR1A, SARNP, SCCPDH,
SCP2, SDCBP, SEC22B, SEPTIN11, SEPTIN2, SEPTIN7, SEPTIN9, SERTAD4, SETDB1, SFN, SFXN1, SGPL1, SH2B2, SH2D2A, SH3RF1, SHC1, SHC2, SHC3, SIRT1, SIRT6, SKI, SKP2, SLC1A5, SLC25A1, SLC25A11,
SLC25A24, SLC25A3, SLC25A5, SLC2A1, SLC2A14, SLC2A3, SLC7A1, SLC9A1, SMAD2, SMAD3, SMAD4, SMAD7, SMARCB1, SMARCC1, SMARCC2, SMO, SNAPIN, SNCA, SNX5, SORBS2, SOS1, SOS2, SPR, SPTAN1, SPTBN1,
SQOR, SRC, SRP14, SRP54, SRP72, SRP9, SRPK1, SRPK2, SSRP1, STARD10, STAT1, STAT2, STAT3, STAT4, STAT5A, STAT5B, STAT6, STK3, STK4, STRN, STUB1, STXBP5, STYK1, SYK, SYNGR2,
SYTL1, TAGLN2, TAL1, TBC1D1, TBC1D4, TBK1, TCL1A, TCL1B, TERF1, TERF2IP, TERT, TFRC, THEM4, TLN1, TMEM109, TMEM33, TMOD2, TMOD3, TNFSF11, TOMM34, TOMM70, TOPBP1, TP53RK, TPD52, TPD52L2,
TPM2, TPM3, TPM4, TRAF6, TRAT1, TREM2, TRHDE, TRIB3, TRIM13, TRIM24, TRIM28, TSC1, TSC2, TSPAN8, TTC3, TTC39B, TUBB, TUBB4B, TWIST1, TYROBP, UBC, UBE2D1, UBE2N, UBQLN2, UCHL1,
UCK2, USP4, USP8, UXS1, VAV1, VCP, VEGFA, VIM, VLDLR, VPS51, VSNL1, VTA1, WASHC4, WEE1, WNK1, WNK4, XIAP, XPO1, XPO7, YAP1, YBX1, YES1, YWHAB, YWHAE, YWHAG,
YWHAH, YWHAQ, YWHAZ, ZC3H15, ZFP36L1, ZHX1, ZMYM2, ZYX
